Organism: Homo sapiens
Source: Harmonizome

PMC2235216__F1: AR, ELK1, FOS, JUN
  Arsenic-induced acquired androgen independence (Pathway Figure Optical Character Recognition, )
PMC3078497__F1: BAD, GSK3B, STAT3
  Effector signaling pathways activated during ischemia preconditioning (Pathway Figure Optical Character Recognition, )
PMC2843459__F11: LTA, MYD88, RAC1, TLR2
  Schematic diagram illustrating the proposed signaling pathway involved in LTA-induced cPLA2/COX-2-dependent airway inflammation (Pathway Figure Optical Character Recognition, )
PMC3175721__F6: FAN1, MUS81, SIX4
  Models for context-dependent ICL repair during replication (Pathway Figure Optical Character Recognition, )
PMC2675709__F5: GAD1, ME1, ME2
  Comparison of metabolites and transcripts in glycolysis, tricarboxylic acid (TCA) cycle, and pH-regulating pathways between the wild type (WT) and the stop1 mutant (Pathway Figure Optical Character Recognition, )
PMC2974212__F3: EGF, HGF, MTOR
  Critical growth factors and signalling pathways controlling human trophoblast invasion (Pathway Figure Optical Character Recognition, )
PMC2519092__F2: ACD, CDS1, HLA-A, HLA-C, TRH
  Cellular responses after six hours exposure to L (Pathway Figure Optical Character Recognition, )
PMC2822437__F1: BAX, FADD, TNF
  Heterotrimeric G Proteins and Apoptosis: Intersecting Signaling Pathways Leading to Context Dependent Phenotypes (Pathway Figure Optical Character Recognition, )
PMC1361361__F7: CDK2, CDK4, FGFR1, RECK, TIMP2
  Shp-1 mediates the anti-proliferative activity of TIMP-2 in human microvascular endothelial cells (Pathway Figure Optical Character Recognition, )
PMC2538513__F2: FADD, TNF, TRADD, TRAF2
  The involvement of death receptor pathway (right half) and mitochondrial pathway mediated (left half) apoptosis in nurse cell formation (Pathway Figure Optical Character Recognition, )
PMC3017908__F6: ARRB2, GRB2, HHIP, PTEN, SHH, SUFU
  Major pathways affected in NMSC (Pathway Figure Optical Character Recognition, )
PMC2737270__F1: ALG12, ALG5, ATG10, ATG12, ATG3, ATG7
  Autophagy pathway and machinery.A (Pathway Figure Optical Character Recognition, )
PMC3008633__F1: CS, MB, TNC
  Examples of reaction-diffusion processes in muscle (Pathway Figure Optical Character Recognition, )
PMC2377014__F10: BDNF, GC, SRC
  BDNF enhancement of glutamate-induced phase shifting in the SCN, and potential locations in the signaling pathway where ethanol could inhibit this process (Pathway Figure Optical Character Recognition, )
PMC1120573__F4: BAG1, BAX, BID
  Relation between some major controlling factors involved in apoptosis (Pathway Figure Optical Character Recognition, )
PMC3242418__F1: AR, EGF, HRG, TF, TGFA
  HER 2: Biology, Detection, and Clinical Implications (Pathway Figure Optical Character Recognition, )
PMC2898136__F3: CCR7, EGFR, GSK3B, MMP2, SRC
  Eicosanoids and cancer (Pathway Figure Optical Character Recognition, )
PMC3121598__F10: CEBPA, EBP, IGF1, IRS1
  The interplay between leptin, IGF-1 and AB42 (Pathway Figure Optical Character Recognition, )
PMC3070284__F2: EGF, EGFR, GRB2, MTOR
  Endothelial growth factor receptor (EGFR) signaling pathway (Pathway Figure Optical Character Recognition, )
PMC2043390__F9: CAP1, CDC42, NRG1
  Biphasic expression and up-regulation of HWP1 at the bud-hypha transition (Pathway Figure Optical Character Recognition, )
PMC2724780__F1: BAD, BID, CASP3, CASP9, FADD
  Bile acid modulation of death and survival transduction pathways (Pathway Figure Optical Character Recognition, )
PMC3032584__F1: LTB, RELB, TRADD, TRAF2, XIAP
  NF-kappaB, a mediator for lung carcinogenesis and a target for lung cancer prevention and therapy (Pathway Figure Optical Character Recognition, )
PMC2631600__F1: DHCR7, HMGCR, SC5D
  The HMGCR pathway (Pathway Figure Optical Character Recognition, )
PMC2929006__F3: CUL2, HIF1A, VHL
  Genetic basis of kidney cancer: a metabolic disease (Pathway Figure Optical Character Recognition, )
PMC300841__F1: EGFR, ERBB2, GRB2, SRC
  Usurpation of the Ras signaling pathway by reovirus (Pathway Figure Optical Character Recognition, )
PMC3213765__F13: SHH, SMO, SUFU
  The sonic hedgehog signaling pathway in the primary cilium (Pathway Figure Optical Character Recognition, )
PMC1601945__F1: RNF11, SMAD4, SMAD7, SMURF2
  Model of RNF11 interactions in the TGFB receptor signaling pathway (Pathway Figure Optical Character Recognition, )
PMC3215943__F3: ARC, BDNF, EGR1, MTOR
  MOLECULAR MECHANISMS OF FEAR LEARNING AND MEMORY (Pathway Figure Optical Character Recognition, )
PMC2645538__F5: BDNF, PARP1, SIRT1
  Possible neuroprotective mechanisms of mild mitochondrial uncoupling and caloric restriction in neurodegenerative diseases (Pathway Figure Optical Character Recognition, )
PMC3094203__F3: CD163, CD36, IL10, IL4
  Peroxisome proliferator-activated receptor G (PPARG) is a ligand-activated nuclear receptor with potent anti-inflammatory properties that modulates the immune inflammatory response (Pathway Figure Optical Character Recognition, )

Collection: PFOCR Pathway Figure Associations 2023
